Organism: Homo sapiens
Source: miEAA, GO Annotations indirect mature

microRNAs (578):
hsa-let-7b-5p, hsa-let-7c-5p, hsa-let-7e-5p, hsa-miR-1-3p, hsa-miR-103a-3p, hsa-miR-106a-5p, hsa-miR-106b-3p, hsa-miR-106b-5p, hsa-miR-107, hsa-miR-10a-5p, hsa-miR-10b-5p, hsa-miR-1184, hsa-miR-1199-5p, hsa-miR-1203, hsa-miR-1207-3p, hsa-miR-122-3p, hsa-miR-122-5p, hsa-miR-1224-5p, hsa-miR-1228-3p, hsa-miR-1238-5p, hsa-miR-124-3p, hsa-miR-1245a, hsa-miR-1249-5p, hsa-miR-1252-3p, hsa-miR-1253,
hsa-miR-1255a, hsa-miR-1255b-5p, hsa-miR-1257, hsa-miR-125a-3p, hsa-miR-125a-5p, hsa-miR-125b-5p, hsa-miR-126-3p, hsa-miR-126-5p, hsa-miR-1260b, hsa-miR-1266-5p, hsa-miR-1267, hsa-miR-127-5p, hsa-miR-1273h-3p, hsa-miR-1277-5p, hsa-miR-128-3p, hsa-miR-1285-3p, hsa-miR-1286, hsa-miR-1287-5p, hsa-miR-129-1-3p, hsa-miR-129-5p, hsa-miR-1293, hsa-miR-1298-3p, hsa-miR-1299, hsa-miR-1304-3p, hsa-miR-1306-5p,
hsa-miR-132-3p, hsa-miR-132-5p, hsa-miR-133b, hsa-miR-135b-3p, hsa-miR-138-2-3p, hsa-miR-138-5p, hsa-miR-141-3p, hsa-miR-142-3p, hsa-miR-142-5p, hsa-miR-143-5p, hsa-miR-144-3p, hsa-miR-1468-3p, hsa-miR-148a-5p, hsa-miR-148b-3p, hsa-miR-152-5p, hsa-miR-155-5p, hsa-miR-15a-5p, hsa-miR-15b-5p, hsa-miR-16-2-3p, hsa-miR-16-5p, hsa-miR-17-5p, hsa-miR-181a-5p, hsa-miR-181b-3p, hsa-miR-181b-5p, hsa-miR-181c-5p,
hsa-miR-181d-5p, hsa-miR-186-5p, hsa-miR-18a-3p, hsa-miR-190a-3p, hsa-miR-1910-3p, hsa-miR-1913, hsa-miR-1914-5p, hsa-miR-1915-3p, hsa-miR-192-5p, hsa-miR-194-3p, hsa-miR-194-5p, hsa-miR-195-3p, hsa-miR-195-5p, hsa-miR-1976, hsa-miR-19a-3p, hsa-miR-19b-3p, hsa-miR-203a-3p, hsa-miR-205-3p, hsa-miR-205-5p, hsa-miR-206, hsa-miR-20a-5p, hsa-miR-20b-3p, hsa-miR-20b-5p, hsa-miR-210-3p, hsa-miR-2110,
hsa-miR-2114-5p, hsa-miR-2115-3p, hsa-miR-2116-3p, hsa-miR-212-5p, hsa-miR-214-5p, hsa-miR-215-5p, hsa-miR-216a-3p, hsa-miR-216b-3p, hsa-miR-217-5p, hsa-miR-219a-2-3p, hsa-miR-219b-3p, hsa-miR-222-3p, hsa-miR-223-5p, hsa-miR-24-3p, hsa-miR-2467-3p, hsa-miR-2467-5p, hsa-miR-26b-5p, hsa-miR-27a-3p, hsa-miR-27b-3p, hsa-miR-2861, hsa-miR-296-3p, hsa-miR-297, hsa-miR-298, hsa-miR-29b-2-5p, hsa-miR-300,
hsa-miR-302a-3p, hsa-miR-302b-3p, hsa-miR-302c-3p, hsa-miR-302d-3p, hsa-miR-302e, hsa-miR-3065-5p, hsa-miR-3074-3p, hsa-miR-30a-3p, hsa-miR-30c-1-3p, hsa-miR-30c-2-3p, hsa-miR-30c-5p, hsa-miR-30d-3p, hsa-miR-30e-3p, hsa-miR-31-3p, hsa-miR-3120-3p, hsa-miR-3124-3p, hsa-miR-3135b, hsa-miR-3136-3p, hsa-miR-3140-3p, hsa-miR-3150a-3p, hsa-miR-3150b-3p, hsa-miR-3157-5p, hsa-miR-3163, hsa-miR-3185, hsa-miR-3187-3p,
hsa-miR-3187-5p, hsa-miR-3189-5p, hsa-miR-3192-5p, hsa-miR-3200-5p, hsa-miR-320a-3p, hsa-miR-320b, hsa-miR-320c, hsa-miR-320d, hsa-miR-323a-5p, hsa-miR-324-3p, hsa-miR-324-5p, hsa-miR-326, hsa-miR-328-3p, hsa-miR-329-3p, hsa-miR-331-3p, hsa-miR-335-3p, hsa-miR-335-5p, hsa-miR-338-5p, hsa-miR-33a-5p, hsa-miR-33b-5p, hsa-miR-340-3p, hsa-miR-34a-5p, hsa-miR-3609, hsa-miR-361-5p, hsa-miR-3616-3p,
hsa-miR-362-3p, hsa-miR-3622a-3p, hsa-miR-3622b-3p, hsa-miR-363-5p, hsa-miR-3646, hsa-miR-3662, hsa-miR-3663-5p, hsa-miR-3664-3p, hsa-miR-367-5p, hsa-miR-3672, hsa-miR-3678-3p, hsa-miR-3680-3p, hsa-miR-3681-3p, hsa-miR-3685, hsa-miR-3689d, hsa-miR-370-3p, hsa-miR-3714, hsa-miR-371a-5p, hsa-miR-371b-5p, hsa-miR-372-3p, hsa-miR-372-5p, hsa-miR-373-3p, hsa-miR-373-5p, hsa-miR-375-3p, hsa-miR-376a-5p,
hsa-miR-377-3p, hsa-miR-378a-5p, hsa-miR-378g, hsa-miR-381-3p, hsa-miR-383-3p, hsa-miR-384, hsa-miR-3908, hsa-miR-3919, hsa-miR-3926, hsa-miR-3934-5p, hsa-miR-3941, hsa-miR-3942-5p, hsa-miR-3973, hsa-miR-410-3p, hsa-miR-421, hsa-miR-423-3p, hsa-miR-424-5p, hsa-miR-4251, hsa-miR-4255, hsa-miR-4257, hsa-miR-4260, hsa-miR-4262, hsa-miR-4271, hsa-miR-4279, hsa-miR-4282,
hsa-miR-4284, hsa-miR-4290, hsa-miR-4320, hsa-miR-4329, hsa-miR-4418, hsa-miR-4423-5p, hsa-miR-4426, hsa-miR-4429, hsa-miR-4433a-3p, hsa-miR-4434, hsa-miR-4435, hsa-miR-4436b-3p, hsa-miR-4437, hsa-miR-4456, hsa-miR-4463, hsa-miR-4477a, hsa-miR-4481, hsa-miR-4482-3p, hsa-miR-4483, hsa-miR-4484, hsa-miR-4486, hsa-miR-4487, hsa-miR-450a-2-3p, hsa-miR-4511, hsa-miR-4516,
hsa-miR-4518, hsa-miR-452-3p, hsa-miR-4524a-3p, hsa-miR-4524a-5p, hsa-miR-4524b-5p, hsa-miR-4531, hsa-miR-4632-5p, hsa-miR-4641, hsa-miR-4645-5p, hsa-miR-4647, hsa-miR-4652-3p, hsa-miR-4659a-3p, hsa-miR-4659b-3p, hsa-miR-4662a-5p, hsa-miR-4662b, hsa-miR-4671-5p, hsa-miR-4673, hsa-miR-4676-5p, hsa-miR-4684-3p, hsa-miR-4684-5p, hsa-miR-4685-5p, hsa-miR-4687-5p, hsa-miR-4690-3p, hsa-miR-4695-5p, hsa-miR-4698,
hsa-miR-4701-5p, hsa-miR-4703-5p, hsa-miR-4705, hsa-miR-4707-3p, hsa-miR-4722-3p, hsa-miR-4722-5p, hsa-miR-4725-3p, hsa-miR-4726-3p, hsa-miR-4733-5p, hsa-miR-4745-5p, hsa-miR-4747-5p, hsa-miR-4753-5p, hsa-miR-4755-3p, hsa-miR-4756-3p, hsa-miR-4758-5p, hsa-miR-4760-5p, hsa-miR-4766-3p, hsa-miR-4768-3p, hsa-miR-4778-5p, hsa-miR-4781-3p, hsa-miR-4782-5p, hsa-miR-4784, hsa-miR-4786-3p, hsa-miR-4786-5p, hsa-miR-4790-3p,
hsa-miR-4796-3p, hsa-miR-4797-3p, hsa-miR-4797-5p, hsa-miR-4802-3p, hsa-miR-4802-5p, hsa-miR-484, hsa-miR-485-3p, hsa-miR-495-3p, hsa-miR-497-5p, hsa-miR-5007-5p, hsa-miR-5008-5p, hsa-miR-5009-3p, hsa-miR-501-3p, hsa-miR-5011-5p, hsa-miR-502-3p, hsa-miR-503-5p, hsa-miR-509-3-5p, hsa-miR-509-5p, hsa-miR-510-5p, hsa-miR-511-3p, hsa-miR-512-3p, hsa-miR-512-5p, hsa-miR-513a-5p, hsa-miR-516b-5p, hsa-miR-5189-3p,
hsa-miR-5189-5p, hsa-miR-5196-5p, hsa-miR-519d-3p, hsa-miR-520a-3p, hsa-miR-520b-3p, hsa-miR-520c-3p, hsa-miR-520d-3p, hsa-miR-520e-3p, hsa-miR-520g-3p, hsa-miR-520h, hsa-miR-526b-3p, hsa-miR-539-5p, hsa-miR-544a, hsa-miR-545-3p, hsa-miR-545-5p, hsa-miR-548a-3p, hsa-miR-548a-5p, hsa-miR-548aa, hsa-miR-548ab, hsa-miR-548ac, hsa-miR-548ad-5p, hsa-miR-548ae-3p, hsa-miR-548ae-5p, hsa-miR-548ah-3p, hsa-miR-548ah-5p,
hsa-miR-548aj-3p, hsa-miR-548aj-5p, hsa-miR-548ak, hsa-miR-548am-3p, hsa-miR-548am-5p, hsa-miR-548an, hsa-miR-548ap-3p, hsa-miR-548ap-5p, hsa-miR-548aq-3p, hsa-miR-548aq-5p, hsa-miR-548ar-3p, hsa-miR-548ar-5p, hsa-miR-548as-3p, hsa-miR-548as-5p, hsa-miR-548at-3p, hsa-miR-548au-5p, hsa-miR-548aw, hsa-miR-548ay-3p, hsa-miR-548ay-5p, hsa-miR-548az-3p, hsa-miR-548az-5p, hsa-miR-548b-5p, hsa-miR-548bb-3p, hsa-miR-548bb-5p, hsa-miR-548c-3p,
hsa-miR-548c-5p, hsa-miR-548d-3p, hsa-miR-548d-5p, hsa-miR-548e-3p, hsa-miR-548f-3p, hsa-miR-548f-5p, hsa-miR-548g-5p, hsa-miR-548h-3p, hsa-miR-548h-5p, hsa-miR-548i, hsa-miR-548j-3p, hsa-miR-548j-5p, hsa-miR-548l, hsa-miR-548n, hsa-miR-548o-5p, hsa-miR-548q, hsa-miR-548s, hsa-miR-548t-3p, hsa-miR-548t-5p, hsa-miR-548w, hsa-miR-548x-3p, hsa-miR-548x-5p, hsa-miR-548y, hsa-miR-548z, hsa-miR-5572,
hsa-miR-5580-5p, hsa-miR-5582-3p, hsa-miR-5584-3p, hsa-miR-5587-5p, hsa-miR-5588-3p, hsa-miR-559, hsa-miR-5590-3p, hsa-miR-5591-3p, hsa-miR-564, hsa-miR-567, hsa-miR-5680, hsa-miR-5683, hsa-miR-5685, hsa-miR-5688, hsa-miR-5690, hsa-miR-5693, hsa-miR-5696, hsa-miR-570-3p, hsa-miR-5703, hsa-miR-5706, hsa-miR-575, hsa-miR-576-3p, hsa-miR-579-3p, hsa-miR-580-3p, hsa-miR-580-5p,
hsa-miR-582-3p, hsa-miR-586, hsa-miR-588, hsa-miR-593-3p, hsa-miR-603, hsa-miR-605-3p, hsa-miR-6072, hsa-miR-6078, hsa-miR-6083, hsa-miR-6089, hsa-miR-612, hsa-miR-6128, hsa-miR-613, hsa-miR-6131, hsa-miR-6134, hsa-miR-615-3p, hsa-miR-616-5p, hsa-miR-619-3p, hsa-miR-624-3p, hsa-miR-633, hsa-miR-640, hsa-miR-646, hsa-miR-6499-3p, hsa-miR-6501-3p, hsa-miR-6501-5p,
hsa-miR-6504-3p, hsa-miR-6511a-5p, hsa-miR-6511b-5p, hsa-miR-6515-5p, hsa-miR-6516-5p, hsa-miR-652-3p, hsa-miR-652-5p, hsa-miR-660-5p, hsa-miR-664a-3p, hsa-miR-664b-3p, hsa-miR-664b-5p, hsa-miR-665, hsa-miR-6727-3p, hsa-miR-6728-3p, hsa-miR-6731-5p, hsa-miR-6732-3p, hsa-miR-6735-5p, hsa-miR-6741-3p, hsa-miR-6745, hsa-miR-6747-3p, hsa-miR-6748-5p, hsa-miR-6751-3p, hsa-miR-6756-5p, hsa-miR-6761-5p, hsa-miR-6762-5p,
hsa-miR-6763-5p, hsa-miR-6764-5p, hsa-miR-6765-3p, hsa-miR-6766-5p, hsa-miR-6768-3p, hsa-miR-6768-5p, hsa-miR-6769a-5p, hsa-miR-6769b-5p, hsa-miR-6770-5p, hsa-miR-6771-3p, hsa-miR-6773-3p, hsa-miR-6776-5p, hsa-miR-6778-3p, hsa-miR-6780b-5p, hsa-miR-6781-5p, hsa-miR-6787-3p, hsa-miR-6788-5p, hsa-miR-6790-3p, hsa-miR-6794-3p, hsa-miR-6797-5p, hsa-miR-6800-5p, hsa-miR-6807-5p, hsa-miR-6810-5p, hsa-miR-6811-5p, hsa-miR-6813-3p,
hsa-miR-6814-5p, hsa-miR-6818-5p, hsa-miR-6821-3p, hsa-miR-6823-5p, hsa-miR-6826-5p, hsa-miR-6827-3p, hsa-miR-6828-5p, hsa-miR-6837-5p, hsa-miR-6838-5p, hsa-miR-6840-3p, hsa-miR-6843-3p, hsa-miR-6845-5p, hsa-miR-6848-3p, hsa-miR-6851-5p, hsa-miR-6857-5p, hsa-miR-6858-3p, hsa-miR-6859-3p, hsa-miR-6860, hsa-miR-6864-3p, hsa-miR-6867-5p, hsa-miR-6875-3p, hsa-miR-6878-5p, hsa-miR-6879-5p, hsa-miR-6880-5p, hsa-miR-6882-5p,
hsa-miR-6886-3p, hsa-miR-6887-3p, hsa-miR-6890-3p, hsa-miR-6891-3p, hsa-miR-6893-3p, hsa-miR-6894-5p, hsa-miR-7-1-3p, hsa-miR-7-2-3p, hsa-miR-7-5p, hsa-miR-7106-3p, hsa-miR-7113-5p, hsa-miR-7151-5p, hsa-miR-7154-3p, hsa-miR-7155-3p, hsa-miR-7156-3p, hsa-miR-7159-3p, hsa-miR-744-3p, hsa-miR-764, hsa-miR-765, hsa-miR-766-5p, hsa-miR-769-5p, hsa-miR-770-5p, hsa-miR-7843-3p, hsa-miR-7843-5p, hsa-miR-7846-3p,
hsa-miR-7847-3p, hsa-miR-7851-3p, hsa-miR-7854-3p, hsa-miR-7855-5p, hsa-miR-7977, hsa-miR-8055, hsa-miR-8057, hsa-miR-8061, hsa-miR-8062, hsa-miR-8063, hsa-miR-8066, hsa-miR-8068, hsa-miR-8070, hsa-miR-8079, hsa-miR-8085, hsa-miR-8485, hsa-miR-873-3p, hsa-miR-873-5p, hsa-miR-874-5p, hsa-miR-885-3p, hsa-miR-888-5p, hsa-miR-9-3p, hsa-miR-93-3p, hsa-miR-93-5p, hsa-miR-938,
hsa-miR-941, hsa-miR-95-5p, hsa-miR-96-5p

microRNA set: regulation of signal transduction (GO:0009966)
